# minus-end kinesin complex

Organism: Candida albicans SC5314
Source: Gene Ontology annotations
Aspect: cellular component
Evidence codes: IEA electronic annotation

Any complex that includes a dimer of molecules from the kinesin superfamily and any associated proteins, and moves towards the minus end of a microtubule.

Genes annotated directly (1):
- KAR3 (Kar3p): part of, IEA

Identifier: GO:0005872
Parent terms: is a kinesin complex
